# Cone-rod dystrophy

Organism: Homo sapiens
Source: Enrichr library Rare Diseases AutoRIF Gene Lists
Set type: genes associated with a disease
Resource: https://amp.pharm.mssm.edu/geneshot/

Genes (113):
- ABCA4 (ATP binding cassette subfamily A member 4)
- ABO (ABO, alpha 1-3-N-acetylgalactosaminyltransferase and alpha 1-3-galactosyltransferase)
- ADAM9 (ADAM metallopeptidase domain 9)
- AIPL1 (AIP like 1 HSP90 co-chaperone)
- ALMS1 (ALMS1 centrosome and basal body associated protein)
- ARC (activity regulated cytoskeleton associated protein)
- ATXN7 (ataxin 7)
- BAX (BCL2 associated X, apoptosis regulator)
- BBS1 (Bardet-Biedl syndrome 1)
- BBS10 (Bardet-Biedl syndrome 10)
- BBS12 (Bardet-Biedl syndrome 12)
- BBS2 (Bardet-Biedl syndrome 2)
- BBS4 (Bardet-Biedl syndrome 4)
- BBS5 (Bardet-Biedl syndrome 5)
- BBS7 (Bardet-Biedl syndrome 7)
- BBS9 (Bardet-Biedl syndrome 9)
- BEST1 (bestrophin 1)
- BOK (BCL2 family apoptosis regulator BOK)
- C1QTNF5 (C1q and TNF related 5)
- C2 (complement C2)
- CA2 (carbonic anhydrase 2)
- CABP4 (calcium binding protein 4)
- CACNA1F (calcium voltage-gated channel subunit alpha1 F)
- CBS (cystathionine beta-synthase)
- CC2D2A (coiled-coil and C2 domain containing 2A)
- CDHR1 (cadherin related family member 1)
- CEP290 (centrosomal protein 290)
- CEP78 (centrosomal protein 78)
- CERKL (CERK like autophagy regulator)
- CFAP410 (cilia and flagella associated protein 410)
- CFAP418 (cilia and flagella associated protein 418)
- CHM (CHM Rab escort protein)
- CIC (capicua transcriptional repressor)
- CLN3 (CLN3 lysosomal/endosomal transmembrane protein, battenin)
- CNGA3 (cyclic nucleotide gated channel subunit alpha 3)
- CNGB3 (cyclic nucleotide gated channel subunit beta 3)
- CNNM4 (cyclin and CBS domain divalent metal cation transport mediator 4)
- COIL (coilin)
- CRB1 (crumbs cell polarity complex component 1)
- CRX (cone-rod homeobox)
- CYP4V2 (cytochrome P450 family 4 subfamily V member 2)
- DMD (dystrophin)
- ELOVL4 (ELOVL fatty acid elongase 4)
- ERG (ETS transcription factor ERG)
- EYS (EGF-like photoreceptor maintenance factor)
- FAM161A (FAM161 centrosomal protein A)
- FAS (Fas cell surface death receptor)
- GAL (galanin and GMAP prepropeptide)
- GFAP (glial fibrillary acidic protein)
- GNAT1 (G protein subunit alpha transducin 1)
- GNAT2 (G protein subunit alpha transducin 2)
- GRK1 (G protein-coupled receptor kinase 1)
- GUCA1A (guanylate cyclase activator 1A)
- GUCA1B (guanylate cyclase activator 1B)
- GUCY2D (guanylate cyclase 2D, retinal)
- GUCY2F (guanylate cyclase 2F, retinal)
- IMPG1 (interphotoreceptor matrix proteoglycan 1)
- INS (insulin)
- KCNB1 (potassium voltage-gated channel subfamily B member 1)
- KCNV2 (potassium voltage-gated channel modifier subfamily V member 2)
- LRAT (lecithin retinol acyltransferase)
- MAP9 (microtubule associated protein 9)
- MERTK (MER proto-oncogene, tyrosine kinase)
- MFRP (membrane frizzled-related protein)
- MITF (melanocyte inducing transcription factor)
- MKKS (MKKS centrosomal shuttling protein)
- MKS1 (MKS transition zone complex subunit 1)
- NEUROD1 (neuronal differentiation 1)
- NMNAT1 (nicotinamide nucleotide adenylyltransferase 1)
- NPHP4 (nephrocystin 4)
- NR2E3 (nuclear receptor subfamily 2 group E member 3)
- NRL (neural retina leucine zipper)
- OMD (osteomodulin)
- OPN1LW (opsin 1, long wave sensitive)
- OPN1MW (opsin 1, medium wave sensitive)
- PCARE (photoreceptor cilium actin regulator)
- PCYT1A (phosphate cytidylyltransferase 1A, choline)
- PDE6B (phosphodiesterase 6B)
- PDE6C (phosphodiesterase 6C)
- PDE6D (phosphodiesterase 6D)
- PITPNM3 (PITPNM family member 3)
- POC1B (POC1 centriolar protein B)
- POLE (DNA polymerase epsilon, catalytic subunit)
- PROM1 (prominin 1)
- PRPF31 (pre-mRNA processing factor 31)
- PRPF8 (pre-mRNA processing factor 8)
- PRPH (peripherin)
- PRPH2 (peripherin 2)
- RAB28 (RAB28, member RAS oncogene family)
- RAB3A (RAB3A, member RAS oncogene family)
- RD3 (RD3 regulator of GUCY2D)
- RDH12 (retinol dehydrogenase 12)
- RDH5 (retinol dehydrogenase 5)
- RDH8 (retinol dehydrogenase 8)
- RET (ret proto-oncogene)
- RHO (rhodopsin)
- RIMS1 (regulating synaptic membrane exocytosis 1)
- RLBP1 (retinaldehyde binding protein 1)
- ROM1 (retinal outer segment membrane protein 1)
- RP1 (RP1 axonemal microtubule associated)
- RP1L1 (RP1 like 1)
- RP2 (RP2 activator of ARL3 GTPase)
- RPE (ribulose-5-phosphate-3-epimerase)
- RPE65 (retinoid isomerohydrolase RPE65)
- RPGR (retinitis pigmentosa GTPase regulator)
- RPGRIP1 (RPGR interacting protein 1)
- SLC19A2 (solute carrier family 19 member 2)
- SPATA7 (spermatogenesis associated 7)
- TG (thyroglobulin)
- TIMP3 (TIMP metallopeptidase inhibitor 3)
- TULP1 (TUB like protein 1)
- UNC119 (unc-119 lipid binding chaperone)
- USH2A (usherin)
